# GO0005869 dynactin complex

Organism: Mus musculus
Source: miEAA, miRWalk GO mature

microRNAs (1):
mmu-miR-136-5p
